GO term: skeletal system morphogenesis
Species: Macaca mulatta
Database: Gene Ontology annotations
Description: The process in which the anatomical structures of the skeleton are generated and organized.
Identifier: GO:0048705
Synonyms: skeletal morphogenesis
Parent terms: is a animal organ morphogenesis; part of skeletal system development
Child terms with annotated genes: cartilage condensation (4); embryonic skeletal system morphogenesis (30); bone trabecula formation (1); bone morphogenesis (29)
Aspect: biological process
Evidence codes: IBA biological aspect of ancestor; IEA electronic annotation

Genes annotated directly: involved in, IEA (8):
- RAB33B (RAB33B, member RAS oncogene family)
- MEGF8 (multiple EGF like domains 8)
- HHIP (hedgehog interacting protein)
- SH3PXD2B (SH3 and PX domains 2B)
- TBX4 (T-box transcription factor 4)
- ANKRD11 (ankyrin repeat domain containing 11)
- FGFR1 (fibroblast growth factor receptor 1)
- FGFR2 (fibroblast growth factor receptor 2)

Genes annotated directly: involved in, IBA (10):
- COL11A1 (collagen type XI alpha 1 chain)
- COL11A2 (collagen type XI alpha 2 chain)
- COL1A1 (collagen type I alpha 1 chain)
- COL28A1 (collagen type XXVIII alpha 1 chain)
- COL2A1 (collagen type II alpha 1 chain)
- COL3A1 (collagen type III alpha 1 chain)
- COL5A1 (collagen type V alpha 1 chain)
- COL5A3 (collagen type V alpha 3 chain)
- RFLNA (refilin A)
- RFLNB (refilin B)

Further genes annotated to more specific terms (59):
A0A1D5QN46 A0A5F8A5A0 ACTN3 ATF2 BMP4 BMPR1B BMPR2 CER1 COL13A1 CTNNB1 CYP26B1 DLX5 DSCAML1 DYNC2I1 EIF4A3 FBN2 FGFR3 FOXC1 FREM1 HOXA1 HOXA11 HOXA3 HOXA4 HOXB4 HOXB9
HOXC11 HOXC4 HOXC9 HOXD11 HOXD3 HOXD9 IFITM5 INPPL1 IRX5 LHX1 LRP5 LTF MMP13 MTHFD1L NEUROG1 NIPBL NOG NPPC NPR2 OSR1 OTOR PDGFRA PHOSPHO1 RAB23 RARG
SFRP4 SOX11 SOX9 SULF1 TGFBR2 TIFAB TMEM119 TRPV4 WNT7A
